# Exhausted T(Tex) cell, Kidney, Clear cell renal cell carcinoma

Organism: Homo sapiens
Source: CellMarker 2.0
Tissue: Kidney
Condition: Clear cell renal cell carcinoma

Marker genes (5):
- CTLA4 (cytotoxic T-lymphocyte associated protein 4): experiment (PMID 33178496)
- HAVCR2 (hepatitis A virus cellular receptor 2): experiment (PMID 33178496)
- LAG3 (lymphocyte activating 3): experiment (PMID 33178496)
- PDCD1 (programmed cell death 1): experiment (PMID 33178496)
- TIGIT (T cell immunoreceptor with Ig and ITIM domains): experiment (PMID 33178496)

Cell Ontology: CL:0011025
Papers: Tumor-infiltrating TNFRSF9 + CD8 + T cells define different subsets of clear cell renal cell carcinoma with prognosis and immunotherapeutic response. Oncoimmunology 2020 (PMID 33178496)
